# GO0008022 protein c terminus binding

Organism: Homo sapiens
Source: miEAA, miRWalk GO mature

microRNAs (168):
hsa-let-7a-5p, hsa-let-7b-5p, hsa-let-7c-5p, hsa-let-7d-5p, hsa-let-7e-5p, hsa-let-7f-5p, hsa-miR-1-3p, hsa-miR-100-5p, hsa-miR-101-3p, hsa-miR-103a-3p, hsa-miR-10a-5p, hsa-miR-10b-5p, hsa-miR-1180-3p, hsa-miR-122-5p, hsa-miR-1226-3p, hsa-miR-1229-3p, hsa-miR-124-3p, hsa-miR-125a-5p, hsa-miR-125b-5p, hsa-miR-128-3p, hsa-miR-1285-3p, hsa-miR-1295a, hsa-miR-1296-5p, hsa-miR-1301-3p, hsa-miR-1307-3p,
hsa-miR-130a-3p, hsa-miR-130b-3p, hsa-miR-132-3p, hsa-miR-133a-3p, hsa-miR-137-3p, hsa-miR-138-5p, hsa-miR-140-5p, hsa-miR-141-3p, hsa-miR-142-3p, hsa-miR-143-3p, hsa-miR-145-5p, hsa-miR-146a-5p, hsa-miR-148a-3p, hsa-miR-148b-3p, hsa-miR-149-5p, hsa-miR-151a-3p, hsa-miR-155-5p, hsa-miR-15a-5p, hsa-miR-15b-5p, hsa-miR-16-5p, hsa-miR-17-3p, hsa-miR-17-5p, hsa-miR-181a-5p, hsa-miR-181b-5p, hsa-miR-181c-5p,
hsa-miR-181d-5p, hsa-miR-183-5p, hsa-miR-186-5p, hsa-miR-188-5p, hsa-miR-18a-3p, hsa-miR-18a-5p, hsa-miR-1909-5p, hsa-miR-192-5p, hsa-miR-193b-3p, hsa-miR-196a-5p, hsa-miR-196b-5p, hsa-miR-197-3p, hsa-miR-199a-5p, hsa-miR-199b-5p, hsa-miR-19a-3p, hsa-miR-19b-3p, hsa-miR-200a-3p, hsa-miR-200c-3p, hsa-miR-203a-3p, hsa-miR-204-5p, hsa-miR-205-5p, hsa-miR-20a-5p, hsa-miR-21-5p, hsa-miR-210-3p, hsa-miR-214-3p,
hsa-miR-215-5p, hsa-miR-216a-5p, hsa-miR-217-5p, hsa-miR-218-5p, hsa-miR-22-3p, hsa-miR-221-3p, hsa-miR-222-3p, hsa-miR-23a-3p, hsa-miR-23b-3p, hsa-miR-24-3p, hsa-miR-25-3p, hsa-miR-26a-5p, hsa-miR-26b-5p, hsa-miR-27a-3p, hsa-miR-28-3p, hsa-miR-28-5p, hsa-miR-296-3p, hsa-miR-29a-3p, hsa-miR-29b-3p, hsa-miR-30a-5p, hsa-miR-30b-5p, hsa-miR-30c-5p, hsa-miR-30e-5p, hsa-miR-31-3p, hsa-miR-31-5p,
hsa-miR-32-5p, hsa-miR-320a-3p, hsa-miR-320c, hsa-miR-324-3p, hsa-miR-324-5p, hsa-miR-326, hsa-miR-328-3p, hsa-miR-331-3p, hsa-miR-335-5p, hsa-miR-33a-5p, hsa-miR-340-3p, hsa-miR-340-5p, hsa-miR-342-3p, hsa-miR-342-5p, hsa-miR-346, hsa-miR-34a-5p, hsa-miR-3605-3p, hsa-miR-361-5p, hsa-miR-373-3p, hsa-miR-375-3p, hsa-miR-377-3p, hsa-miR-378a-3p, hsa-miR-378a-5p, hsa-miR-383-5p, hsa-miR-421,
hsa-miR-423-3p, hsa-miR-423-5p, hsa-miR-424-5p, hsa-miR-425-5p, hsa-miR-449a, hsa-miR-449b-5p, hsa-miR-454-3p, hsa-miR-455-3p, hsa-miR-484, hsa-miR-505-3p, hsa-miR-505-5p, hsa-miR-532-3p, hsa-miR-548d-3p, hsa-miR-559, hsa-miR-574-5p, hsa-miR-590-3p, hsa-miR-598-3p, hsa-miR-615-3p, hsa-miR-625-5p, hsa-miR-652-3p, hsa-miR-663a, hsa-miR-671-5p, hsa-miR-7-5p, hsa-miR-708-5p, hsa-miR-744-5p,
hsa-miR-766-3p, hsa-miR-769-3p, hsa-miR-769-5p, hsa-miR-877-3p, hsa-miR-877-5p, hsa-miR-9-5p, hsa-miR-92a-1-5p, hsa-miR-92a-3p, hsa-miR-92b-3p, hsa-miR-93-3p, hsa-miR-93-5p, hsa-miR-935, hsa-miR-940, hsa-miR-941, hsa-miR-96-5p, hsa-miR-98-5p, hsa-miR-99a-5p, hsa-miR-99b-5p
